# Megakaryocyte (MK), bonemarrow pelvis

Organism: Homo sapiens
Source: Human Reference Atlas ASCT+B tables
Organ: bonemarrow pelvis

Gene markers (7):
GP9, LAT, CLEC1B, CAVIN2, PF4, ITGA2B, PPBP

Protein markers (5):
CD32+, CD41+, CD42b+, CD61+, CXCL4+

Located in: Bone marrow
